Transcription factor: ZNF513 (zinc finger protein 513)
Species: Homo sapiens
Database: ChEA3 tissue library, fibroblast
Content: genes co-expressed with the factor in samples of this tissue

Co-expressed genes (300):
KRT126P, RPS3AP1, SLC25A3P2, COX6B1P1, RP11-258C19.4, BRME1, TBCD, RPL23AP72, RARRES2P4, AF146191.1, AIMP1P2, RP11-349G13.1, RP3-355L5.3, RAD54L, RP4-687K1.2, C9orf152, HNRNPA1P45, TRIM34, NHS, SLC7A7, CTD-2184D3.1, RP11-136I13.1, UBE2Q2P12, SULT1A2, RPL23AP66,
PCDHB15, CEACAMP11, POGLUT2P1, SSR4P1, RP11-80I15.1, FAM156A, CTD-2265D6.2, MAP3K4, ZSWIM8, FBH1, CGB1, RP11-492I2.1, NT5DC4, RPS7P13, MAN2C1, PPP1R12C, VPS9D1, RCC2P7, AP2A2, MAPK8IP3, RP11-318G8.1, NXN, SAPCD2, AKT1, EVI5L,
TMEM259, ORMDL3, SLC39A7, BLMH, ACSM6, DMPK, PHF1, GNA11, ARHGEF10L, HSPA8P19, GPSM1, SMARCD3, FAM53C, PCNT, GAS2L1, E4F1, FAM117A, CD99L2, EXOC7, ATOSB, ZBTB7B, REPIN1, ZC3H7B, RP11-46A10.6, SLC4A2,
RAB11FIP3, LZTR1, CHPF2, RP11-1060J15.5, LDB1, PLEKHH3, LZTS2, ZNF777, FBXO10, PCBP4, TRPV4, GAPDHP75, PLEKHG7, STPG4, WWC3, MRPL53P1, CTIF, UBE2FP3, FKBP8, ZBTB24, RP11-178L8.1, DAPK3, RP11-159H10.1, MAP7D1, TAOK2,
MEGF8, DLG4, RP11-134F2.7, TTYH3, DNAJB2, CEP170B, FKBP10, ARAP1, ZNF133, RP11-474D14.2, ARFGAP1, CSNK1G2, ACAP3, MIB2, ATXN7L3, TMEM63B, AP2A1, FTSJ3, MTND2P38, LRCH4, CTB-60B18.15, AC004692.5, MRM3, MAPK8IP1, RRBP1,
DENND5A, CNOT12, EMILIN1, BCAR1, TFE3, TRAPPC9, SPEG, AC083863.5, ANXA6, GIPC1, MAPKAPK2, SCAF1, WIZ, GNB2, SLC25A44, CBX7, KIFC2, MVB12B, ULK1, ADCY6, CALML6, PLXNB2, MINK1, STRN4, UBXN6,
PUF60, EHMT2, GYG1, GLYR1, FBXL19, VANGL1, NCKAP5L, DCAF8, GDI1, PPP1R9B, DBN1, PKD1, PNPLA6, SYMPK, P3H3, USF2, CACTIN, TEAD3, GCN1, ZBTB22, MRC2, C15orf62, MOGS, RUSF1, PIP4K2B,
NUMA1, ANAPC2, FBRS, INPPL1, RXRB, NAPA, RPL23AP59, HGS, DVL1, NAGLU, SLC38A10, CD81, GRINA, TMEM240, MAN2B1, ISY1-RAB43, SEC61A1, TMEM129, PGAP6, SEC16A, TOM1L2, RPL12P37, CIC, ZNF512B, PCDHGC3,
MLLT1, FSCN1, TCAF1, ACIN1, SEC24C, GPR55, HS6ST1, GBA2, DVL3, PBXIP1, TNK2, ABCA3, AGRN, PTPA, OR7E33P, NUCB1, GAK, ZBTB47, CLIP2, ZNF865, RPUSD1, RBM24, TLE5, PTPRM, CIRBP,
MAFK, RAI1, CICP14, PLCG1, SNRNP70, BAX, SCYL1, FURIN, CTD-2194F4.2, MGRN1, CYB561D1, ADD1, LAMB2, SCRIB, GRK2, TAB1, CTD-2651C21.3, LMF2, PLXNA1, SUPT5H, SBNO2, USP20, MICAL1, ARHGEF25, SYDE1,
LLGL1, DAB2IP, PIK3R2, GPC1, SH2B1, PCNX3, CERK, SPHAR, SBF1, NAA60, CNTROB, EVC2, CUL7, RFNG, PPP6R1, PDCD11, ITM2C, MED22, ST6GALNAC6, USP35, C1QTNF5, RHOBTB2, ANP32BP3, TSPAN17, POFUT2,
BTBD2, ATF6B, ZDHHC8, FAM20C, RHOT2, PLCB3, PRDM6, SDF4, ARRDC2, MZF1, PLEKHM2, LMTK2, TBC1D9B, REXO1, AGAP3, CAPN15, RP1-179P9.3, LEMD2, TEKTIP1, TNPO2, MPRIP, UBTF, MLLT6, KLF16, RP11-958N24.1
